# TYRAMINE

Organism: Homo sapiens
Source: Probes & Drugs

Targets (25):
- HTR1B (5-hydroxytryptamine receptor 1B): biochemical pActivity 5.07
- HTR1A (5-hydroxytryptamine receptor 1A): biochemical pActivity 5.07
- ADRA2A (adrenoceptor alpha 2A): biochemical pActivity 4.66
- HTR2A (5-hydroxytryptamine receptor 2A): biochemical pActivity 5.07
- HTR2C (5-hydroxytryptamine receptor 2C): biochemical pActivity 5.07
- HTR7 (5-hydroxytryptamine receptor 7): biochemical pActivity 5.07
- SLC6A2 (solute carrier family 6 member 2): biochemical pActivity 4.65
- HTR1F (5-hydroxytryptamine receptor 1F): biochemical pActivity 5.07
- HTR4 (5-hydroxytryptamine receptor 4): biochemical pActivity 5.07
- SLC6A3 (solute carrier family 6 member 3): biochemical pActivity 6.97
- TAAR1 (trace amine associated receptor 1): agonist; biochemical pActivity 6.7; cellular pActivity 6.14
- HTR3B (5-hydroxytryptamine receptor 3B): biochemical pActivity 5.07
- HTR1D (5-hydroxytryptamine receptor 1D): biochemical pActivity 5.07
- HTR6 (5-hydroxytryptamine receptor 6): biochemical pActivity 5.07
- HTR5A (5-hydroxytryptamine receptor 5A): biochemical pActivity 5.07
- HTR2B (5-hydroxytryptamine receptor 2B): biochemical pActivity 5.1
- KDM4E (lysine demethylase 4E): biochemical pActivity 4.45
- ALDH1A1 (aldehyde dehydrogenase 1 family member A1): biochemical pActivity 4.4
- SLC6A4 (solute carrier family 6 member 4): biochemical pActivity 5.81
- CHRM1 (cholinergic receptor muscarinic 1): biochemical pActivity 7.3
- HTR5BP (5-hydroxytryptamine receptor 5B, pseudogene): biochemical pActivity 5.07
- HTR3A (5-hydroxytryptamine receptor 3A): biochemical pActivity 5.07
- BLM (BLM RecQ like helicase): biochemical pActivity 6.45
- ADRA1A (adrenoceptor alpha 1A): biochemical pActivity 4.94
- KMT2A (lysine methyltransferase 2A): biochemical pActivity 6.4
